# AP-2 adaptor complex binding

Organism: Drosophila melanogaster
Source: Gene Ontology annotations
Aspect: molecular function
Evidence codes: IBA biological aspect of ancestor; IDA direct assay; ISS sequence or structural similarity

Binding to an AP-2 adaptor complex. The AP-2 adaptor complex is a heterotetrameric AP-type membrane coat adaptor complex that consists of alpha, beta2, mu2 and sigma2 subunits and links clathrin to the membrane surface of a vesicle. In at least humans, the AP-2 complex can be heterogeneric due to the existence of multiple subunit isoforms encoded by different alpha genes (alphaA and alphaC).

Genes annotated directly (3):
- aux (auxilin): enables, IBA
- CG8176 (uncharacterized protein): enables, ISS
- Nak (Numb-associated kinase): enables, IDA PMID:22017988; IBA

Identifier: GO:0035612
Parent terms: is a protein-containing complex binding
